Gene set: Stomatitis
Species: Homo sapiens
Database: Harmonizome dataset DisGeNET Gene-Disease Associations
Link: https://www.disgenet.org/browser/0/1/0/C0038362
Set type: disease
Association: gene-disease associations curated from genetic association studies
Measurement: genetic association by data aggregation from genome-wide association and other genetic association studies

Genes (104):
MTX1, ABCB1, CDK4, CDAN1, DMRTA1, UGT1A1, CNOT4, TBC1D9, MBL2, ALB, PLG, CXCL8, TFF3, CAT, H2AX, SLC19A1, APEH, LGR5, HRAS, STAT3, ESR1, IL1RN, XRCC6, RARA, CSF3,
EPO, NPM1, PIK3CB, MTHFR, BCOR, CYP2B6, XRCC5, GRHL3, AGT, DPYD, WDR1, ERBB2, RNF125, GHRL, NARS1, CD40LG, HLA-DQA1, EGFR, IRF2BP2, HLA-DQB1, ABCC2, PPARG, PECAM1, ZBTB16, TYMS,
EGF, HYOU1, CASP8, HMGB1, IFNA2, TNF, ZAP70, NABP1, NBN, SPNS1, XRCC3, ABCG2, STAT5B, IL1B, FGF2, SERP1, GSK3B, FBXO3, LMBRD1, MTOR, RAD51, RRM1, CDKN2A, TBL1XR1, IL17A,
TGFB1, MTRR, LOC105371045, CD274, CSF2, PIK3CG, PRKAR1A, CCND1, BCHE, PML, XRCC1, IL1A, SIRT1, NUMA1, PIK3CA, CXCR2, SMAD7, TAS1R3, ITK, RHOH, IKBKB, TNFRSF1A, GPT, FGF7, KYNU,
SCT, ORAI1, FIP1L1, PIK3CD
